Phenotype: Tetany
Species: Homo sapiens
Database: Human Phenotype Ontology gene annotations
Description: A condition characterized by intermittent involuntary contraction of muscles (spasms) related to hypocalcemia or occasionally magnesium deficiency.
Identifier: HP:0001281
Synonyms: Intermittent involuntary muscle spasm
Parent terms: is a Abnormal muscle physiology

Genes with this phenotype in their diseases (23):
- ARVCF (ARVCF delta catenin family member): 22q11.2 deletion syndrome (ORPHA:567, frequent)
- CASR (calcium sensing receptor): autosomal dominant hypocalcemia 1 (OMIM:601198, 1/14)
- CLDN16 (claudin 16): renal hypomagnesemia 3 (OMIM:248250, 3/24)
- COMT (catechol-O-methyltransferase): 22q11.2 deletion syndrome (ORPHA:567, frequent)
- CYP27B1 (cytochrome P450 family 27 subfamily B member 1): Hypocalcemic vitamin D-dependent rickets (ORPHA:289157, very frequent)
- CYP2R1 (cytochrome P450 family 2 subfamily R member 1): Hypocalcemic vitamin D-dependent rickets (ORPHA:289157, very frequent)
- GATA3 (GATA binding protein 3): hypoparathyroidism-deafness-renal disease syndrome (OMIM:146255, 1/1)
- GP1BB (glycoprotein Ib platelet subunit beta): 22q11.2 deletion syndrome (ORPHA:567, frequent)
- HIRA (histone cell cycle regulator): 22q11.2 deletion syndrome (ORPHA:567, frequent)
- JMJD1C (jumonji domain containing 1C): 22q11.2 deletion syndrome (ORPHA:567, frequent)
- KCNJ1 (potassium inwardly rectifying channel subfamily J member 1): Bartter disease type 2 (OMIM:241200)
- NEUROG3 (neurogenin 3): congenital malabsorptive diarrhea 4 (OMIM:610370, 1/1)
- PTH (parathyroid hormone): hypoparathyroidism, familial isolated 1 (OMIM:146200, 1/2)
- RRAGD (Ras related GTP binding D): hypomagnesemia 7, renal, with or without dilated cardiomyopathy (OMIM:620152, 3/8)
- RREB1 (ras responsive element binding protein 1): 22q11.2 deletion syndrome (ORPHA:567, frequent)
- SEC24C (SEC24 homolog C, COPII component): 22q11.2 deletion syndrome (ORPHA:567, frequent)
- SLC12A1 (solute carrier family 12 member 1): Bartter disease type 1 (OMIM:601678)
- SLC12A3 (solute carrier family 12 member 3): Gitelman syndrome (OMIM:263800)
- TBCE (tubulin folding cofactor E): autosomal recessive Kenny-Caffey syndrome (OMIM:244460); hypoparathyroidism-retardation-dysmorphism syndrome (OMIM:241410)
- TBX1 (T-box transcription factor 1): DiGeorge syndrome (OMIM:188400); 22q11.2 deletion syndrome (ORPHA:567, frequent)
- TCIRG1 (T cell immune regulator 1, ATPase H+ transporting V0 subunit a3): autosomal recessive osteopetrosis 1 (OMIM:259700)
- TRPM6 (transient receptor potential cation channel subfamily M member 6): intestinal hypomagnesemia 1 (OMIM:602014)
- UFD1 (ubiquitin recognition factor in ER associated degradation 1): 22q11.2 deletion syndrome (ORPHA:567, frequent)
